# phospholipase C-inhibiting G protein-coupled receptor signaling pathway

Organism: Macaca mulatta
Source: Gene Ontology annotations
Aspect: biological process
Evidence codes: IEA electronic annotation

A G protein-coupled receptor signaling pathway which proceeds with inhibition of phospholipase C (PLC) activity and a subsequent decrease in the levels of cellular inositol trisphosphate (IP3) and diacylglycerol (DAG).

Genes annotated directly (1):
- PLEK (pleckstrin): involved in, IEA

Identifier: GO:0030845
Synonyms: G-protein-coupled inhibitory pathway of phospholipase C; GPCR signaling pathway coupled to inhibition of phospholipase C activity; GPCR signaling pathway via inhibition of PLC; phospholipase C-inhibiting G-protein coupled receptor signaling pathway; PLC-inhibiting GPCR signaling pathway
Parent terms: is a G protein-coupled receptor signaling pathway
